GO term: purine nucleobase catabolic process
Species: Xenopus tropicalis
Database: Gene Ontology annotations
Description: The chemical reactions and pathways resulting in the breakdown of purine nucleobases, one of the two classes of nitrogen-containing ring compounds found in DNA and RNA, which include adenine and guanine.
Identifier: GO:0006145
Synonyms: purine base breakdown; purine base catabolic process; purine base catabolism; purine base degradation
Parent terms: is a purine nucleobase metabolic process; is a nucleobase catabolic process; is a purine-containing compound catabolic process
Child terms with annotated genes: guanine catabolic process (1); xanthine catabolic process (1)
Aspect: biological process
Evidence codes: IBA biological aspect of ancestor

Genes annotated directly (3):
- LOC100498039: involved in, IBA
- uox (urate oxidase): involved in, IBA
- XB5950266 (allantoinase, mitochondrial-like): involved in, IBA

Further genes annotated to more specific terms (2):
- gda (guanine deaminase)
- xdh (xanthine dehydrogenase)
